Disease: FANCONI ANEMIA, COMPLEMENTATION GROUP Q
Species: Homo sapiens
Database: DisGeNET, curated associations
UMLS: C3808988
Class: Disease or Syndrome

Associated genes (4):
- ERCC4 (ERCC excision repair 4, endonuclease catalytic subunit): score 0.70; CTD, GENOMICS_ENGLAND, UNIPROT; 5 papers
- XRCC4 (X-ray repair cross complementing 4): score 0.30; GENOMICS_ENGLAND; 1 papers
- TRAIP (TRAF interacting protein): score 0.30; GENOMICS_ENGLAND; 1 papers
- POC1A (POC1 centriolar protein A): score 0.30; GENOMICS_ENGLAND; 1 papers
